Organism: Drosophila melanogaster
Source: FlyEnrichr library GO Biological Process 2018
Set type: genes annotated to a Gene Ontology biological process

Genes (11):
dap Sos Mad mor E2f2 brm smo Rbf2 Egfr CycG Rbf

Set: negative regulation of cell cycle G1/S phase transition (GO:1902807)
